# TMEM178A

Organism: Homo sapiens
Source: miEAA, NPInter mature

microRNAs (6):
hsa-miR-200b-3p, hsa-miR-429, hsa-miR-6807-3p, hsa-miR-200c-3p, hsa-miR-153-3p, hsa-miR-217-5p
